GO term: neuropeptide hormone activity
Species: Rattus norvegicus
Database: Gene Ontology annotations
Description: The action characteristic of a neuropeptide hormone, any peptide hormone that acts in the central nervous system. A neuropeptide is any of several types of molecules found in brain tissue, composed of short chains of amino acids; they include endorphins, enkephalins, vasopressin, and others. They are often localized in axon terminals at synapses and are classified as putative neurotransmitters, although some are also hormones.
Identifier: GO:0005184
Synonyms: neurohormone
Parent terms: is a hormone activity; is a neuropeptide activity
Child terms with annotated genes: neurohypophyseal hormone activity (2)
Aspect: molecular function
Evidence codes: IBA biological aspect of ancestor; IDA direct assay; IEA electronic annotation; IMP mutant phenotype; ISO sequence orthology; ISS sequence or structural similarity; TAS traceable author statement

Genes annotated directly (25):
- Adcyap1 (adenylate cyclase activating polypeptide 1): enables, IDA PMID:23800469; IEA; IBA; ISO
- Agrp (agouti related neuropeptide): enables, IBA; IEA; ISO
- Avp (arginine vasopressin): enables, IDA PMID:19560475; IBA; IEA; ISO
- Calca (calcitonin-related polypeptide alpha): enables, TAS PMID:15064227
- Cartpt (CART prepropeptide): enables, IEA
- Cck (cholecystokinin): enables, IDA PMID:15647484; IEA; IBA; ISO; 1 more
- Cort (cortistatin): enables, IDA PMID:11817718; IBA; ISO
- Ecrg4 (ECRG4 augurin precursor): enables, ISO
- Gal (galanin and GMAP prepropeptide): enables, ISS; IBA; IEA; ISO
- Ghrh (growth hormone releasing hormone): enables, IEA; IBA
- Grp (gastrin releasing peptide): enables, IBA; ISO
- Hcrt (hypocretin neuropeptide precursor): enables, TAS PMID:12446588; IDA PMID:16247802; IBA
- Npff (neuropeptide FF-amide peptide precursor): enables, IDA PMID:11984823; IEA; IBA
- Nppa (natriuretic peptide A): enables, IEA; ISO
- Nts (neurotensin): enables, IEA
- Oxt (oxytocin/neurophysin I prepropeptide): enables, TAS PMID:15821089; IDA PMID:19560475; IBA; IEA
- Prlh (prolactin releasing hormone): enables, IMP PMID:15854142; IBA
- Pyy (peptide YY): enables, TAS PMID:17065340; IBA; ISO
- Qrfp (pyroglutamylated RFamide peptide): enables, ISS; IBA; IEA; ISO
- Spx (spexin hormone): enables, IEA; ISS; IBA; ISO; 1 more
- Tac1 (tachykinin, precursor 1): enables, ISO
- Ucn2 (urocortin 2): enables, ISO
- Ucn3 (urocortin 3): enables, IEA; ISO
- Vgf (VGF nerve growth factor inducible): enables, IEA; IBA; ISO
- Vip (vasoactive intestinal peptide): enables, IEA; ISS; IBA; ISO

Genes annotated directly: enables, IBA (4):
- Asip (agouti signaling protein)
- Nmb (neuromedin B)
- Npy (neuropeptide Y)
- Ppy (pancreatic polypeptide)
